phosphatidylinositol bisphosphate binding
Homo sapiens, Harmonizome dataset GO Molecular Function Annotations 2015

Interacting selectively and non-covalently with phosphatidylinositol bisphosphate. (Gene Ontology, GO_1902936)

Link: http://amigo.geneontology.org/amigo/term/GO:1902936
Set type: molecular function

Genes (62):
- ARAP3 (ArfGAP with RhoGAP domain, ankyrin repeat and PH domain 3)
- PFN2 (profilin 2)
- KRIT1 (KRIT1 ankyrin repeat containing)
- DAPP1 (dual adaptor of phosphotyrosine and 3-phosphoinositides 1)
- RAB35 (RAB35, member RAS oncogene family)
- PLEKHA5 (pleckstrin homology domain containing A5)
- ANXA2 (annexin A2)
- AKT1 (AKT serine/threonine kinase 1)
- CLVS1 (clavesin 1)
- SNX3 (sorting nexin 3)
- MYO1G (myosin IG)
- PLEKHA1 (pleckstrin homology domain containing A1)
- FCHO2 (FCH and mu domain containing endocytic adaptor 2)
- TWF2 (twinfilin actin binding protein 2)
- GAB2 (GRB2 associated binding protein 2)
- SYT1 (synaptotagmin 1)
- GBF1 (golgi brefeldin A resistant guanine nucleotide exchange factor 1)
- WIPI1 (WD repeat domain, phosphoinositide interacting 1)
- SESTD1 (SEC14 and spectrin domain containing 1)
- CLVS2 (clavesin 2)
- ASAP1 (ArfGAP with SH3 domain, ankyrin repeat and PH domain 1)
- TIRAP (TIR domain containing adaptor protein)
- VIL1 (villin 1)
- PFN1 (profilin 1)
- FRMPD4 (FERM and PDZ domain containing 4)
- MAPKAP1 (MAPK associated protein 1)
- LDLRAP1 (low density lipoprotein receptor adaptor protein 1)
- PLCB1 (phospholipase C beta 1)
- SH3PXD2B (SH3 and PX domains 2B)
- RS1 (retinoschisin 1)
- COMMD1 (copper metabolism domain containing 1)
- RAG2 (recombination activating 2)
- TULP1 (TUB like protein 1)
- SCIN (scinderin)
- RPH3A (rabphilin 3A)
- PLEK (pleckstrin)
- TWF1 (twinfilin actin binding protein 1)
- SYTL2 (synaptotagmin like 2)
- DAB2 (DAB adaptor protein 2)
- PARD3 (par-3 family cell polarity regulator)
- MYO1B (myosin IB)
- KIF16B (kinesin family member 16B)
- WIPI2 (WD repeat domain, phosphoinositide interacting 2)
- APBA1 (amyloid beta precursor protein binding family A member 1)
- PHLDA3 (pleckstrin homology like domain family A member 3)
- WDR45 (WD repeat domain 45)
- TTPA (alpha tocopherol transfer protein)
- KCNJ1 (potassium inwardly rectifying channel subfamily J member 1)
- NCF1 (neutrophil cytosolic factor 1)
- ADAP2 (ArfGAP with dual PH domains 2)
- ALOX15 (arachidonate 15-lipoxygenase)
- AMER2 (APC membrane recruitment protein 2)
- AMER1 (APC membrane recruitment protein 1)
- SNX18 (sorting nexin 18)
- KCNJ2 (potassium inwardly rectifying channel subfamily J member 2)
- MARK1 (microtubule affinity regulating kinase 1)
- JPH2 (junctophilin 2)
- SLC9A1 (solute carrier family 9 member A1)
- WDR45B (WD repeat domain 45B)
- WASHC2C (WASH complex subunit 2C)
- ZFYVE1 (zinc finger FYVE-type containing 1)
- TULP3 (TUB like protein 3)
